Organism: Xenopus tropicalis
Source: Gene Ontology annotations
Aspect: biological process
Evidence codes: IBA biological aspect of ancestor

Genes annotated directly: involved in, IBA (8):
c1ql1, c1ql2, c1ql3, c1ql4, c1qtnf3, cbln1, cbln2, cbln4

Further genes annotated to more specific terms (1):
erc1

GO term: maintenance of synapse structure
A process that preserves the structural organistation and orientation of a synaptic cellular component such as the synaptic cytoskeleton and molecular scaffolds.
Identifier: GO:0099558
Synonyms: synaptic maintenance
Parent terms: is a cell junction maintenance; is a synapse organization
Child terms with annotated genes: maintenance of presynaptic active zone structure (1)
